Organism: Rattus norvegicus
Source: Alliance of Genome Resources disease annotations
Evidence codes: IEA electronic annotation

Associated genes (1):
- Bmpr1a (bone morphogenetic protein receptor type 1A): implicated via orthology, IEA based on Bmpr1a (Mmu)

Disease: chromosome 10q23 deletion syndrome
A chromosomal deletion syndrome that is characterized by dysmorphic facies, developmental delay and multiple congenital abnormalities and huvenile polyposis, has material basis in recurrent deletions of chromosome 10q22.3-q23.2.
Identifier: DOID:0060389
Parent terms: is a chromosomal deletion syndrome; is a Adenomatous Polyps
